Gene list: DLG5-AS1
Species: Homo sapiens
Database: Enrichr library lncHUB lncRNA Co-Expression
Set type: genes whose expression correlates most with the named gene across public RNA-seq samples
Resource: https://amp.pharm.mssm.edu/lnchub/

Genes (100):
MRPL41, PTOV1, CHCHD1, MCRIP1, NDUFB11, B3GAT3, MRPL55, MDP1, DPM3, MSRB2, FDX2, BAD, ZNF358, CCS, INAFM1, AURKAIP1, PET100, PAXX, UQCC3, SAC3D1, BRICD5, ZFTRAF1, COPS9, OXLD1, TSSC4,
NENF, FBXL15, NDUFB1, CCDC142, ZNHIT2, POLR2I, NDUFA3, BLOC1S1, HDGFL2, PDZD7, CUEDC2, IFI27L1, GADD45GIP1, LENG1, POLR2J, NME3, MRPL53, P2RY11, WDR83, ENDOG, NDUFS8, DMAP1, ELOB, MYL5, ZNF688,
RNASEH2C, NR2C2AP, NAA38, MZT2B, EDF1, RNF208, DALRD3, TCEA2, RFXANK, SURF2, PTRH1, NDUFA2, GFER, B3GALT6, MBLAC1, NDUFAF8, RNF25, GPR137, ARL6IP4, LRTOMT, DNLZ, EMC9, PEX39, ZNF446, SWI5,
SCAND1, MRPL28, SGF29, MRPS26, ZNF205, ZNF32, TFPT, PMFBP1, TSR3, ATP5F1D, VPS28, NDUFA13, CCDC12, PNKP, SUGP1, FLYWCH2, IFT43, BCL7C, NDUFA11, ZMAT5, UBL5, LIN37, C19orf73, ZNF428, SNRNP35
